# hypoparathyroidism

Organism: Mus musculus
Source: Rat Genome Database disease ontology annotations
Evidence codes: IAGP association of genotype and phenotype; ISO sequence orthology

A parathyroid gland disease characterized by decreased function of parathyroid glands with underproduction of parathyroid hormone (PTH), leading to abnormally low ionized calcium levels in the blood.

Genes annotated directly (15):
- Abcc6 (ATP-binding cassette, sub-family C member 6): ISO from ClinVar PMID:10811882
- Aire (autoimmune regulator): ISO from ClinVar PMID:25741868
- Casr (calcium-sensing receptor): ISO from ClinVar PMID:10935495; ISO from CTD PMID:11701698
- Chd7 (chromodomain helicase DNA binding protein 7): ISO from ClinVar PMID:25741868
- Cyp27b1 (cytochrome P450, family 27, subfamily b, polypeptide 1): ISO from ClinVar PMID:22588163
- Dhdds (dehydrodolichyl diphosphate synthase): ISO from ClinVar PMID:25741868
- Dnmt3a (DNA methyltransferase 3A): ISO from ClinVar PMID:25741868
- Ercc6 (excision repair cross-complementing rodent repair deficiency, complementation group 6): ISO from ClinVar PMID:25741868
- Fam111a (family with sequence similarity 111, member A): ISO from ClinVar
- Gata3 (GATA binding protein 3): ISO PMID:10935639; ISO from ClinVar PMID:11389161
- Gcm2 (glial cells missing homolog 2): IAGP from MouseDO
- Kmt2d (lysine (K)-specific methyltransferase 2D): ISO from ClinVar
- Slc34a3 (solute carrier family 34 (sodium phosphate), member 3): ISO from ClinVar PMID:16358214
- Tbce (tubulin-specific chaperone E): ISO PMID:12389028
- Tbx1 (T-box 1): ISO PMID:32110744

Further genes annotated to more specific terms (32):
- Abca3 (ATP-binding cassette, sub-family A member 3)
- Aldh1a2 (aldehyde dehydrogenase family 1, subfamily A2)
- Arvcf (armadillo repeat gene deleted in velocardiofacial syndrome)
- Chrd (chordin)
- Comt (catechol-O-methyltransferase)
- Crkl (Crk like proto-oncogene, adaptor protein)
- Dgcr2 (DiGeorge syndrome critical region gene 2)
- Dgcr6 (DiGeorge syndrome critical region gene 6)
- Dgcr8 (DGCR8, microprocessor complex subunit)
- Dicer1 (dicer 1, ribonuclease type III)
- Dock1 (dedicator of cytokinesis 1)
- Dvl1 (dishevelled segment polarity protein 1)
- Ednra (endothelin receptor type A)
- Ess2 (ess-2 splicing factor)
- Fgf8 (fibroblast growth factor 8)
- Foxn1 (forkhead box N1)
- Hnf1a (HNF1 homeobox A)
- Hoxa3 (homeobox A3)
- Kat6a (K(lysine) acetyltransferase 6A)
- Mapk1 (mitogen-activated protein kinase 1)
- Ndst1 (N-deacetylase/N-sulfotransferase (heparan glucosaminyl) 1)
- Plxnd1 (plexin D1)
- Prickle1 (prickle planar cell polarity protein 1)
- Pth (parathyroid hormone)
- Six1 (sine oculis-related homeobox 1)
- Tert (telomerase reverse transcriptase)
- Tgfbr2 (transforming growth factor, beta receptor II)
- Trappc10 (trafficking protein particle complex 10)
- Trp53 (transformation related protein 53)
- Ufd1 (ubiquitin recognition factor in ER-associated degradation 1)
- Vegfa (vascular endothelial growth factor A)
- Zfp366 (zinc finger protein 366)

Identifier: DOID:11199
Synonyms: idiopathic hypoparathyroidism
Parent terms: is a parathyroid gland disease
Child terms with annotated genes: hypoparathyroidism-retardation-dysmorphism syndrome (1); hypoparathyroidism-deafness-renal disease syndrome (1); autosomal dominant hypocalcemia 1 (1); familial isolated hypoparathyroidism (3); 22q11 Deletion Syndrome (32)
